Curated Gene Ontology annotations of one organism
Evidence codes: ISS sequence or structural similarity

mitochondrial inner membrane (cellular component, GO:0005743)
- MT-CYB (Cytochrome b): located in, ISS

Organism: Ningaui yvonnae
